forelimb cartilage condensation
Mus musculus, Alliance of Genome Resources curated wild-type expression

Identifier: EMAPA:32626
Parent terms: is a limb cartilage condensation; part of forelimb mesenchyme
Child terms with annotated genes: radius-ulna cartilage condensation (16); humerus cartilage condensation (136); radius cartilage condensation (31); ulna cartilage condensation (21); hand cartilage condensation (41)
Aspect: anatomical structure

Genes expressed here (89):
- Neo1 (neogenin): (TS22, immunohistochemistry) PMID:16552762
- Prdm2 (PR domain containing 2, with ZNF domain): (TS22, immunohistochemistry) PMID:23333759
- Trib2 (tribbles pseudokinase 2): (TS22, knock-in reporter) PMID:18593568
- Bmp4 (bone morphogenetic protein 4): (TS22, RNA in situ) PMID:15963767
- Col10a1 (collagen, type X, alpha 1): (TS21, RNA in situ) PMID:19389374; (TS24, RNA in situ) PMID:20503377; 7 more
- Gli3 (GLI-Kruppel family member GLI3): (TS21, RNA in situ) PMID:1289066; (TS24, RNA in situ) PMID:19389374
- Fgf18 (fibroblast growth factor 18): (TS22, RNA in situ) PMID:15963767
- Cdh11 (cadherin 11): (TS21, RNA in situ) PMID:9675053
- Smad5 (SMAD family member 5): (TS22, RNA in situ) PMID:15963767
- Ihh (Indian hedgehog): (TS21, RNA in situ) PMID:12895028; (TS22, RNA in situ) PMID:15963767; 5 more
- Mmp13 (matrix metallopeptidase 13): (TS22, RNA in situ) PMID:15963767
- Ptch1 (patched 1): (TS24, RNA in situ) PMID:19389374; (TS24, RNA in situ) PMID:20503377
- Acvrl1 (activin A receptor, type II-like 1): (TS22, RNA in situ) PMID:15963767
- Ehmt2 (euchromatic histone lysine N-methyltransferase 2): (TS22, immunohistochemistry) PMID:23333759
- Notch1 (notch 1): (TS24, immunohistochemistry) PMID:14586790
- Nog (noggin): (TS22, RNA in situ) PMID:15963767
- Bglap2 (bone gamma-carboxyglutamate protein 2): (TS22, RNA in situ) PMID:15963767
- Crabp1 (cellular retinoic acid binding protein I): (TS22, RNA in situ) PMID:2556642
- Matn3 (matrilin 3): (TS22, immunohistochemistry) PMID:11102754
- Bmpr1b (bone morphogenetic protein receptor, type 1B): (TS22, RNA in situ) PMID:15963767
- Fgfr2 (fibroblast growth factor receptor 2): (TS22, RNA in situ) PMID:15963767
- Sulf2 (sulfatase 2): (TS22, RNA in situ) PMID:18213582
- Bglap (bone gamma carboxyglutamate protein): (TS22, RNA in situ) PMID:15963767
- Sema6a (sema domain, transmembrane domain (TM), and cytoplasmic domain, (semaphorin) 6A): (TS21, RNA in situ) PMID:9204478
- Rara (retinoic acid receptor, alpha): (TS22, RNA in situ) PMID:2556642
- Dcx (doublecortin): (TS21, knock-in reporter) PMID:21162077
- Gli2 (GLI-Kruppel family member GLI2): (TS24, RNA in situ) PMID:20503377
- Tgfb3 (transforming growth factor, beta 3): (TS22, RNA in situ) PMID:15963767
- Fgfr3 (fibroblast growth factor receptor 3): (TS26, RNA in situ) PMID:12960068; (TS22, RNA in situ) PMID:15963767; 2 more
- Pdk1 (pyruvate dehydrogenase kinase, isoenzyme 1): (TS22, knock-in reporter) PMID:33773101
- Bmpr2 (bone morphogenetic protein receptor type 2): (TS22, RNA in situ) PMID:15963767
- Suv39h1 (suppressor of variegation 3-9 1): (TS22, immunohistochemistry) PMID:23333759
- Col2a1 (collagen, type II, alpha 1): (TS21, RNA in situ) PMID:10633870; (TS21, RNA in situ) PMID:19389374; 4 more
- Bmp6 (bone morphogenetic protein 6): (TS22, RNA in situ) PMID:15963767
- Ctdnep1 (CTD nuclear envelope phosphatase 1): (TS22, knock-in reporter) PMID:25155999
- Acvr1 (activin A receptor, type 1): (TS22, RNA in situ) PMID:15963767
- Amer1 (APC membrane recruitment 1): (TS22, RNA in situ) PMID:20503382
- Capn2 (calpain 2): (TS22, RNA in situ) PMID:18415939
- Hoxa13 (homeobox A13): (TS21, RNA in situ) PMID:33497014
- Igfbp5 (insulin-like growth factor binding protein 5): (TS22, RNA in situ) PMID:9685224
- Tgfbr1 (transforming growth factor, beta receptor I): (TS22, RNA in situ) PMID:15963767
- Col6a2 (collagen, type VI, alpha 2): (TS22, immunohistochemistry) PMID:8806434; (TS21, immunohistochemistry) PMID:8806434
- Hoxd13 (homeobox D13): (TS21, RNA in situ) PMID:33497014
- Rarg (retinoic acid receptor, gamma): (TS22, RNA in situ) PMID:2556642
- Tgfb1 (transforming growth factor, beta 1): (TS22, RNA in situ) PMID:15963767
- Suv39h2 (suppressor of variegation 3-9 2): (TS22, immunohistochemistry) PMID:23333759
- Gpc6 (glypican 6): (TS21, RNA in situ) PMID:10480909
- Wnt5a (WNT family member 5A): (TS22, RNA in situ) PMID:2279700
- Ror2 (receptor tyrosine kinase-like orphan receptor 2): (TS22, RNA in situ) PMID:14745966; (TS22, RNA in situ) PMID:15963767
- Smad1 (SMAD family member 1): (TS22, RNA in situ) PMID:15963767
- Fgf2 (fibroblast growth factor 2): (TS22, RNA in situ) PMID:15963767
- Pth1r (parathyroid hormone 1 receptor): (TS22, RNA in situ) PMID:15963767
- Atf5 (activating transcription factor 5): (TS24, RNA in situ) PMID:19712269; (TS23, RNA in situ) PMID:19712269; 2 more
- Fgfr1 (fibroblast growth factor receptor 1): (TS24, RNA in situ) PMID:19389374; (TS22, RNA in situ) PMID:15963767
- Fgfr4 (fibroblast growth factor receptor 4): (TS22, RNA in situ) PMID:15963767
- Inhba (inhibin beta-A): (TS22, RNA in situ) PMID:15963767
- Fst (follistatin): (TS22, RNA in situ) PMID:15963767
- Sp7 (Sp7 transcription factor 7): (TS24, RNA in situ) PMID:22936354; (TS22, RNA in situ) PMID:22936354
- Dlx5 (distal-less homeobox 5): (TS21, RNA in situ) PMID:12895028
- Smad3 (SMAD family member 3): (TS22, RNA in situ) PMID:15963767
- Gli1 (GLI-Kruppel family member GLI1): (TS24, RNA in situ) PMID:20503377
- Ccn1 (cellular communication network factor 1): (TS21, RNA in situ) PMID:1419914
- Stat1 (signal transducer and activator of transcription 1): (TS26, immunohistochemistry) PMID:12960068; (TS24, immunohistochemistry) PMID:12960068
- Col1a1 (collagen, type I, alpha 1): (TS22, RNA in situ) PMID:15963767
- Matn1 (matrilin 1, cartilage matrix protein): (TS22, immunohistochemistry) PMID:11102754
- Trps1 (transcriptional repressor GATA binding 1): (TS24, RNA in situ) PMID:19389374
- Gdf5 (growth differentiation factor 5): (TS21, RNA in situ) PMID:33497014; (TS22, RNA in situ) PMID:12606286; 1 more
- Fgf8 (fibroblast growth factor 8): (TS22, RNA in situ) PMID:15963767
- Spp1 (secreted phosphoprotein 1): (TS22, RNA in situ) PMID:15963767
- Klf4 (Kruppel-like transcription factor 4 (gut)): (TS24, immunohistochemistry) PMID:28856432; (TS23, immunohistochemistry) PMID:28856432
- Col6a1 (collagen, type VI, alpha 1): (TS21, immunohistochemistry) PMID:8806434; (TS22, immunohistochemistry) PMID:8806434
- Tgfb2 (transforming growth factor, beta 2): (TS22, RNA in situ) PMID:15963767
- Casp1 (caspase 1): (TS23, immunohistochemistry) PMID:34502478; (TS26, immunohistochemistry) PMID:34502478
- Setdb1 (SET domain, bifurcated 1): (TS22, immunohistochemistry) PMID:23333759
- Efemp1 (epidermal growth factor-containing fibulin-like extracellular matrix protein 1): (TS21, RNA in situ) PMID:12915309
- Pthlh (parathyroid hormone-like peptide): (TS24, RNA in situ) PMID:19389374; (TS22, RNA in situ) PMID:19389374
- Ehmt1 (euchromatic histone methyltransferase 1): (TS22, immunohistochemistry) PMID:23333759
- Ccdc80 (coiled-coil domain containing 80): (TS22, RNA in situ) PMID:15325258
- Bmp7 (bone morphogenetic protein 7): (TS22, RNA in situ) PMID:15963767; (TS24, RNA in situ) PMID:19389374
- Runx2 (runt related transcription factor 2): (TS22, RNA in situ) PMID:10495271
- Sulf1 (sulfatase 1): (TS22, RNA in situ) PMID:18213582
- Bmp3 (bone morphogenetic protein 3): (TS22, RNA in situ) PMID:15963767
- Bmpr1a (bone morphogenetic protein receptor, type 1A): (TS22, RNA in situ) PMID:15963767
- Bmp2 (bone morphogenetic protein 2): (TS22, RNA in situ) PMID:15963767
- Col6a3 (collagen, type VI, alpha 3): (TS22, immunohistochemistry) PMID:8806434; (TS21, immunohistochemistry) PMID:8806434
- Acvr1b (activin A receptor, type 1B): (TS22, RNA in situ) PMID:15963767
- Ucma (upper zone of growth plate and cartilage matrix associated): (TS24, RNA in situ) PMID:19389374
- Cdkn1c (cyclin dependent kinase inhibitor 1C): (TS21, knock-in reporter) PMID:28196404
- Fgf12 (fibroblast growth factor 12): (TS22, RNA in situ) PMID:15963767

Further genes annotated to more specific terms (142):
Acan, Acp5, Alpl, Ano1, Ano6, Anxa1, Apcdd1, Arsi, Aspn, Atf4, Atp6v0d2, Axin2, Bcl2, Bmp5, Ca3, Capg, Ccl9, Ccn2, Cdh2, Cdo1, Cdon, Cfh, Cgref1, Chrdl1, Chst1,
Cmklr1, Cnn2, Cnpy4, Col11a2, Cpxm1, Ctsk, Cyp26b1, Cytl1, Dach1, Ddit4l, Dipk2a, Dkk1, Dlk1, Dlx3, Dmp1, Dvl2, Egr1, Enpp2, Epha2, Epha3, Esr1, Fabp3, Fancc, Fbln1, Fbln2,
Flnb, Frzb, Gas2, Glg1, Gnai1, Gpc1, Gpx3, Gsn, H19, Hck, Hoxa10, Hoxa11, Hoxd11, Hoxd12, Hoxd9, Hpgd, Ibsp, Igf1, Igf1r, Igf2, Irx1, Irx3, Lgals3, Lox, Ltbp1,
Mef2c, Mir140, Mmp9, Musk, Myb, Noa1, Npnt, Nrp2, Ofcc1, P3h1, Papss2, Parm1, Pawr, Pcna, Pcolce2, Pcsk6, Pde11a, Pde8a, Phex, Pkdcc, Pltp, Prickle1, Prkg2, Prom1, Prr5l,
Prrx1, Ptpn13, Ptprz1, Rasa3, Rhox8, Rpl10, Rpl39l, Rspo3, Runx1, Runx3, S100a4, Satb2, Scd1, Sema3a, Serinc5, Shox2, Six1, Slc13a5, Slk, Smpd3, Sned1, Snx10, Sostdc1, Sox5, Sox6,
Sox9, Sparc, Spred2, Stk17b, Tcf7, Tff3, Tgfbi, Thy1, Timp2, Tmem119, Ttll3, Twist1, Unc5b, Vdr, Wnt5b, Xbp1, Zfp445
